Organism: Homo sapiens
Source: miEAA, NPInter mature

microRNAs (95):
- hsa-miR-548o-3p
- hsa-miR-128-3p
- hsa-miR-1227-3p
- hsa-miR-202-3p
- hsa-miR-18a-3p
- hsa-miR-548x-3p
- hsa-miR-4500
- hsa-miR-6835-3p
- hsa-miR-4307
- hsa-miR-3065-3p
- hsa-miR-507
- hsa-miR-10a-3p
- hsa-miR-196b-3p
- hsa-miR-100-5p
- hsa-miR-1293
- hsa-miR-20a-3p
- hsa-miR-3145-3p
- hsa-miR-16-1-3p
- hsa-miR-1323
- hsa-miR-96-3p
- hsa-miR-548f-3p
- hsa-miR-142-3p
- hsa-miR-548l
- hsa-miR-5688
- hsa-miR-1256
- hsa-miR-944
- hsa-miR-144-3p
- hsa-miR-15b-5p
- hsa-miR-33b-3p
- hsa-miR-548n
- hsa-miR-30e-3p
- hsa-miR-379-3p
- hsa-miR-3132
- hsa-miR-548h-5p
- hsa-miR-3148
- hsa-miR-129-2-3p
- hsa-miR-371a-3p
- hsa-miR-30a-3p
- hsa-miR-93-3p
- hsa-miR-3115
- hsa-miR-557
- hsa-miR-876-3p
- hsa-miR-370-3p
- hsa-miR-19a-3p
- hsa-miR-98-5p
- hsa-miR-497-3p
- hsa-miR-548b-3p
- hsa-miR-103a-2-5p
- hsa-miR-30d-3p
- hsa-miR-4282
- hsa-miR-548u
- hsa-miR-200a-3p
- hsa-miR-221-3p
- hsa-miR-19b-2-5p
- hsa-miR-892c-3p
- hsa-miR-548j-5p
- hsa-miR-515-3p
- hsa-miR-1262
- hsa-miR-19b-1-5p
- hsa-miR-548d-3p
- hsa-miR-18b-5p
- hsa-miR-664a-3p
- hsa-miR-2053
- hsa-miR-559
- hsa-miR-1287-5p
- hsa-miR-548c-3p
- hsa-miR-548i
- hsa-miR-196a-3p
- hsa-miR-1179
- hsa-miR-569
- hsa-miR-518a-3p
- hsa-miR-548w
- hsa-miR-513a-3p
- hsa-miR-138-2-3p
- hsa-miR-548a-3p
- hsa-miR-382-5p
- hsa-miR-1301-3p
- hsa-miR-527
- hsa-miR-2052
- hsa-miR-548e-3p
- hsa-miR-548k
- hsa-miR-424-5p
- hsa-miR-590-3p
- hsa-miR-548a-5p
- hsa-miR-4458
- hsa-miR-141-3p
- hsa-miR-450b-3p
- hsa-miR-323a-3p
- hsa-miR-449b-3p
- hsa-miR-363-3p
- hsa-miR-561-3p
- hsa-miR-4304
- hsa-miR-519e-3p
- hsa-miR-4735-5p
- hsa-miR-495-3p

microRNA set: MAPK6
